Organism: Caenorhabditis remanei
Source: WormBase anatomy annotations

Genes expressed here (1):
- CRE29430: WBPaper00053548

Structure: spermatocyte
A cell which gives rise to spermatids by meiosis.
Identifier: WBbt:0006799
Parent terms: is a germ cell
